protein localization to organelle
Homo sapiens, Gene Ontology annotations

A process in which a protein is transported to, or maintained in, a location within an organelle.

Identifier: GO:0033365
Synonyms: protein localisation to organelle; protein localization in organelle
Parent terms: is a intracellular protein localization
Child terms with annotated genes: protein localization to secretory granule (2); protein localization to Golgi apparatus (29); protein localization to chromosome (79); protein localization to nucleus (168); protein localization to endosome (13); protein localization to M-band (2); protein localization to cytoskeleton (47); protein transmembrane import into intracellular organelle (42); protein insertion into ER membrane (31); protein localization to cilium (81); ubiquitin-dependent endocytosis (6); protein localization to mitochondrion (72); protein localization to endoplasmic reticulum (20); maintenance of protein localization in organelle (37); protein localization to peroxisome (19); protein localization to vacuole (71); protein localization to postsynaptic specialization membrane (20); protein localization to P-body (2); protein localization to cytoplasmic stress granule (8); protein localization to phagocytic vesicle (2); protein localization to lipid droplet (3)
Aspect: biological process
Further genes annotated only to more specific terms: 652
Evidence codes: IMP mutant phenotype

Genes annotated directly (2):
- COG3 (component of oligomeric golgi complex 3): involved in, IMP PMID:16420527
- COG7 (component of oligomeric golgi complex 7): involved in, IMP PMID:16420527
